Organism: Homo sapiens
Source: Harmonizome dataset Pathway Commons Protein-Protein Interactions
Set type: interacting protein
Association: protein-protein associations from low-throughput or high-throughput protein-protein interaction data
Measurement: association by data aggregation

Genes (127):
A2M, ABR, ACTA1, ACTA2, ACTB, ACTBL2, ACTC1, ACTG1, ACTG2, ACTR2, ACVR1, AKAP13, ARAP1, ARAP2, ARAP3, ARHGAP1, ARHGAP11A, ARHGAP11B, ARHGAP12, ARHGAP15, ARHGAP17, ARHGAP18, ARHGAP19, ARHGAP20, ARHGAP22,
ARHGAP23, ARHGAP24, ARHGAP25, ARHGAP26, ARHGAP28, ARHGAP29, ARHGAP30, ARHGAP31, ARHGAP33, ARHGAP35, ARHGAP36, ARHGAP39, ARHGAP4, ARHGAP40, ARHGAP44, ARHGAP45, ARHGAP5, ARHGAP6, ARHGAP8, ARHGAP9, ARHGEF11, ARHGEF12, ARHGEF16, ARHGEF17, ARHGEF18,
ARHGEF2, ARHGEF3, ARHGEF4, ARHGEF6, ARHGEF7, ARHGEF9, BCR, BMPR1B, CDC42, CHN1, CHN2, DEPDC1B, DEPDC7, DLC1, DLG4, DOCK10, DOCK8, ECT2, FAM13A, FAM13B, FGD1, FGD2, FGD3, FGD4, GMIP,
GRIK1, GRIK2, GRIK3, GRIK4, GRIK5, GRIN1, GRIN2A, GRIN2B, GRIN2C, GRIN2D, GRIN3A, HAP1, HTT, INPP5B, ITSN1, KALRN, MCF2, MCF2L, MYO9B, NET1, NGEF, OBSCN, OCRL, OPHN1, PAK1,
PIK3R2, PLEKHG2, PLEKHG5, RACGAP1, RALBP1, RASGRF2, SMAD2, SMAD4, SOS1, SOS2, SRGAP1, SRGAP2, SRGAP3, STARD13, STARD8, SYDE1, SYDE2, TAGAP, TGFBR1, TIAM1, TIAM2, TRIO, TRIP10, VAV1, VAV2,
VAV3, WAS

Gene set: RHOJ
ras homolog family member J. This gene encodes one of the many small GTP-binding proteins in the Rho family shown to be associated with focal adhesions in endothelial cells (PMID: 21148427, 22103495). The encoded protein is activated by vascular endothelial growth factor and may regulate angiogenesis. [provided by RefSeq, Dec 2011] (NCBI Entrez Gene Database, 57381)
Link: http://www.ncbi.nlm.nih.gov/gene/57381
